# intracellularly calcium-gated chloride channel activity

Organism: Homo sapiens
Source: Harmonizome dataset GO Molecular Function Annotations 2025
Set type: molecular function
Association: gene-molecular function associations from curated gene annotations
Measurement: association by literature curation

Genes (20):
- ANO1 (anoctamin 1)
- ANO10 (anoctamin 10)
- ANO2 (anoctamin 2)
- ANO3 (anoctamin 3)
- ANO4 (anoctamin 4)
- ANO5 (anoctamin 5)
- ANO6 (anoctamin 6)
- ANO7 (anoctamin 7)
- ANO8 (anoctamin 8)
- ANO9 (anoctamin 9)
- BEST1 (bestrophin 1)
- BEST3 (bestrophin 3)
- BEST4 (bestrophin 4)
- CLCA1 (chloride channel accessory 1)
- CLCA2 (chloride channel accessory 2)
- CLCA4 (chloride channel accessory 4)
- NMUR2 (neuromedin U receptor 2)
- TTYH1 (tweety family member 1)
- TTYH2 (tweety family member 2)
- TTYH3 (tweety family member 3)

Link: http://amigo.geneontology.org/amigo/term/GO:0005229
